Organism: Caenorhabditis elegans
Source: WormBase anatomy annotations

Genes expressed here (3):
- hlh-8 (Twist-related protein): WBPaper00003174
- inx-3 (Innexin-3): WBPaper00005835
- mls-2 (Homeobox protein mls-2): WBPaper00026712

Structure: M.vl
post-embryonic cell of pedigree M.vl
Identifier: WBbt:0007178
Parent terms: is a post-embryonic cell
